Organism: Bos taurus
Source: Gene Ontology annotations
Aspect: molecular function
Evidence codes: IEA electronic annotation; ISS sequence or structural similarity

Genes annotated directly (1):
- NUDT12 (nudix hydrolase 12): enables, ISS; IEA

GO term: RNA NAD-cap (NMN-forming) hydrolase activity
Catalysis of the reaction: a 5'-end NAD+-phospho-ribonucleoside in mRNA + H2O = a 5'-end phospho-adenosine-phospho-ribonucleoside in mRNA + beta-nicotinamide D-ribonucleotide + 2 H+.
Identifier: GO:0110153
Parent terms: is a pyrophosphatase activity; is a catalytic activity, acting on RNA
